Kinase: NTRK2 (neurotrophic receptor tyrosine kinase 2)
Species: Homo sapiens
Database: KEA3, prePPI library
Content: binding partners predicted by PrePPI

Interacting proteins (378):
AAK1, ABI1, ABL1, ABL2, ACR, ADAP1, ADCY1, ADCY2, ADCY3, ADCY5, ADCY6, ADCY7, ADCY8, ADCY9, ADCYAP1, ADCYAP1R1, ADORA1, ADRB1, ADRB2, AKT1, AKT2, ALK, AMIGO1, AMPH, ANKK1,
AP1B1, APLP1, APP, ASAP1, ATM, ATP1B1, AURKA, AXL, BCAR1, BDNF, BGN, BLK, BMPR1B, BMPR2, BMX, BRAF, BRCA1, BTK, CALCA, CALCR, CALCRL, CAMK1, CAMK1G, CAMK2A, CAMK2B,
CAMKK1, CAMKK2, CAP1, CAP2, CBL, CCNA2, CCNB1, CCNC, CD4, CD7, CD8A, CD8B, CDK2, CDK4, CDK5, CDK5R1, CDK5R2, CHM, CHML, CLNK, CNTN4, CRHR1, CSF1R, CSK, CSNK1E,
CSNK2A1, CTNNB1, DCLK2, DDR1, DDR2, DLG4, DOK5, DRD2, DRD3, DYNLL1, ECM2, EDNRA, EGFR, ELFN1, ELFN2, EP300, EPHA1, EPHA10, EPHA2, EPHA3, EPHA4, EPHA5, EPHA6, EPHA7, EPHA8,
EPHB1, EPHB2, EPHB3, EPHB4, EPHB6, ERBB2, ERBB3, ERBB4, ERBIN, FASLG, FER, FES, FGFR1, FGFR2, FGFR3, FGFR4, FGR, FLNA, FLT1, FLT4, FRS2, FRS3, FSHR, FYN, GAB1,
GABBR1, GABBR2, GALR1, GALR2, GALR3, GCGR, GHRHR, GIPC1, GIPR, GIT1, GLP1R, GNAL, GNAQ, GNAS, GNAZ, GPR26, GPR3, GRB10, GRB2, GRB7, GRK2, GRK5, GRM2, GRM3, GSK3A,
GSK3B, GUCY2C, GUCY2D, GUCY2F, HCK, HCLS1, HGS, HRH3, HSP90AA1, HSP90AB1, IGF1R, IGSF10, IKBKB, ILK, INPPL1, INSR, INSRR, IRAK1, IRAK3, ISLR, ITK, JAK1, JAK2, JAK3, KALRN,
KDM6B, KDR, KIDINS220, KIT, KSR1, LCK, LCP2, LGI4, LHCGR, LIMK1, LINGO2, LINGO3, LMTK1, LRFN2, LRFN5, LRIT1, LRRC24, LRRC3B, LRRC4, LRRC4C, LRRC52, LRRK1, LRRK2, LRRN1, LRRN2,
LRRN3, LRRN4, LRRTM1, LRRTM3, LRTM2, LTK, LYN, MAP2K1, MAP3K10, MAP3K11, MAP3K14, MAP3K20, MAP3K3, MAP3K5, MAP3K7, MAP3K9, MAPK1, MAPK10, MAPK11, MAPK8, MAPK8IP2, MAPKAPK2, MARK1, MATK, MCHR1,
MET, MPZL1, MRAP2, MUSK, MYLK, NCK1, NCK2, NEDD4, NGFR, NIM1K, NMNAT1, NPR1, NPR2, NPY1R, NPY2R, NR3C1, NTF3, NTF4, NTNG1, NTRK1, NTRK2, NTRK3, OGN, OPRD1, OPRL1,
OPRM1, OPTC, PAK1, PAK2, PAK3, PAK5, PALM, PDE5A, PDGFRA, PDGFRB, PDPK1, PHKG1, PHKG2, PIK3R1, PIK3R3, PKM, PLCG1, PLK1, POLR2G, POMK, PRKAA1, PRKACA, PRKACB, PRKCA, PRKCB,
PRKCD, PRKCE, PRKCG, PRKCQ, PRKCZ, PRKD1, PSMD4, PTHLH, PTK2, PTK2B, PTK6, PTPN1, PTPN11, PTPRF, PTPRG, PXK, PXN, RABGAP1, RAF1, RANBP9, RASGRF1, RB1, RBL1, RET, RIN2,
RIPK1, RIPK2, ROR1, ROR2, ROS1, RPS6KA4, RPS6KA5, RPS6KB1, RTN4R, RXFP2, RYK, SFN, SH2B1, SH2B2, SH2B3, SH2D1B, SH3PXD2A, SHC1, SHC2, SHC3, SIK2, SLIT1, SLIT2, SLIT3, SLITRK1,
SLITRK2, SLITRK3, SMAD3, SNCA, SNRK, SOCS1, SOCS2, SOCS3, SOCS5, SORBS1, SORT1, SOS1, SPEG, SPTAN1, SQSTM1, SRC, SRMS, SRPK2, STAP1, STAT1, STAT3, STAT5A, STAT5B, STK11, STK25,
STK26, STMN3, SYK, TEC, TEK, TERF1, TIE1, TLR4, TLR7, TNK2, TP53, TRAF6, TRIB3, TRIL, TSHR, TTBK1, TXK, TYRO3, UBB, ULK1, VAV1, YES1, YWHAB, YWHAE, YWHAG,
YWHAH, YWHAZ, ZAP70
